Natural killer cell, Lymph node
Homo sapiens, CellMarker 2.0

Cell Ontology: CL:0000623
Papers: Mapping of NKp46(+) Cells in Healthy Human Lymphoid and Non-Lymphoid Tissues. Frontiers in immunology 2012 (PMID 23181063)
Tissue: Lymph node
Condition: normal

Marker genes (1):
- NCR1 (natural cytotoxicity triggering receptor 1): experiment (PMID 23181063)
